Organism: Danio rerio
Source: Gene Ontology annotations
Aspect: biological process
Evidence codes: IEA electronic annotation

Genes annotated directly (1):
- ppp2r3c (protein phosphatase 2, regulatory subunit B'', gamma): involved in, IEA

GO term: regulation of dephosphorylation
Any process that modulates the frequency, rate or extent of removal of phosphate groups from a molecule.
Identifier: GO:0035303
Parent terms: is a regulation of metabolic process
Regulates: regulates dephosphorylation
